MEF2A
Homo sapiens, Harmonizome dataset Pathway Commons Protein-Protein Interactions

myocyte enhancer factor 2A. The protein encoded by this gene is a DNA-binding transcription factor that activates many muscle-specific, growth factor-induced, and stress-induced genes. The encoded protein can act as a homodimer or as a heterodimer and is involved in several cellular processes, including muscle development, neuronal differentiation, cell growth control, and apoptosis. Defects in this gene could be a cause of autosomal dominant coronary artery disease 1 with myocardial infarction (ADCAD1). Several transcript variants encoding different isoforms have been found for this gene.[provided by RefSeq, Jan 2010] (NCBI Entrez Gene Database, 4205)

Link: http://www.ncbi.nlm.nih.gov/gene/4205
Set type: interacting protein
Association: protein-protein associations from low-throughput or high-throughput protein-protein interaction data
Measurement: association by data aggregation

Genes (41):
PKM, MYOG, UBE2I, PITX2, MEF2D, EP300, HDAC4, MAPK14, CASP3, MAPK11, DDB1, HDAC5, PHB2, CDK5, ERBIN, TEAD1, SMAD2, SUMO1, GNB2, SMAD4, MAPK12, THRA, NDUFB9, MYOD1, GNG12,
ACTN4, VGLL4, MAPK7, UBC, TAF8, ASCL1, SUMO2, CASP7, NRF1, CSNK2A1, HNRNPA1, PRKCQ, HDAC9, HDAC1, TBP, HDAC7
